regulation of multicellular organism growth
Homo sapiens, Harmonizome dataset GO Biological Process Annotations 2023

Any process that modulates the frequency, rate or extent of growth of the body of an organism so that it reaches its usual body size. (Gene Ontology, GO_0040014)

Link: http://amigo.geneontology.org/amigo/term/GO_0040014
Set type: biological process
Association: gene-biological process associations from curated gene annotations
Measurement: association by literature curation

Genes (16):
APP BBS2 GDF15 GH1 GHR GHRH GHRHR GHRL GHSR MBD5 MFSD2A PPIB PTCH1 SOD1 STAT5A STAT5B
